Disease: metachondromatosis
Species: Rattus norvegicus
Database: Alliance of Genome Resources disease annotations
Description: An osteochondrodysplasia characterized by the presence of both multiple multiple enchondromas and exostoses that has material basis in heterozygous mutation in the PTPN11 gene on chromosome 12q24.13.
Identifier: DOID:0111512
Synonyms: METCDS
Parent terms: is a hereditary multiple exostoses; is a Bone Neoplasms
Evidence codes: IEA electronic annotation

Associated genes (1):
- Ptpn11 (protein tyrosine phosphatase, non-receptor type 11): implicated via orthology, IEA based on PTPN11 (Hsa)
